Organism: Sus scrofa
Source: TISSUES (Jensen lab), experiments channel; confidence from 1 to 5 (part 3 of 3)
Aspect: BrendaTissueOBO

Genes annotated directly: confidence 1, Array, continued:
NTAN1, ATP6V1H, HES7, PUS7, COLEC10, MPPE1, INO80, LOC100523244, F1S0K0_PIG, LSM6, RHOJ, MAG, SLITRK1, CDAN1, KLHL32, RETREG1, DPP8, TSPAN13, MDM2, MKRN1, CDC73, ADGRA3, PAPSS2, PRRG1, EXOSC6,
OPA1, NCBP3, RNF40, CEP164, MIR195, TMEM278, HHAT, PPIG, ERG, SERTM1, CLIP1, P2RY12, SLC49A4, KLF4, TMEM184B, NIT1, CCT8, CLN6, SDF4, CNOT8, SLC30A6, WIPI2, SNX29, DCUN1D3, NUP214,
METAP1, PM20D1, RIF1, GPBP1L1, LRRN3, PANK3, CHD6, PTAR1, CLIC4, GATA3, MADCAM1, USP54, BFAR, FAM13A, PPP1R21, BAG4, DESI1, LIN7C, ECH1, GNG10, TERF1, TMEM106B, DLC1, BMERB1, RPS6,
SLC7A10, KDM4A, UTP23, RNF123, CLK2, PARN, NOCT, MEGF9, I3LLG5_PIG, NEXMIF, CDK5RAP3, MARK4, HRH1, ARHGEF6, KCNJ10, SMARCAL1, DDX28, ZRANB1, TMEM259, PCNA, C7orf25, PUF60, FGF2, LRCH2, RPF2,
ITSN2, SHANK1, ATL2, PLA1A, CCT4, AP4S1, SLC41A1, F1RHI4_PIG, TMEM167B, CCHCR1, ZZZ3, REPS1, CREB5, IQSEC3, INTS3, SPTLC1, TEAD1, RGS17, NOP53, PNCK, ZNF606, PARK7, GOLIM4, AGO1, WHR1,
PDSS2, TMEM25, VAX1, MSANTD3-TMEFF1, SCML1, SMARCD1, PPP1R7, SCMH1, STAT5B, WDR20, PARP14, KLF5, EPHX2, ZZEF1, DCAF11, LMO7, KCNQ3, MRPL18, TCEA1, DUSP3, RPP40, KIRREL3, MINPP1, CPNE3, SYT12,
FAM13C, FNDC4, ANAPC13, PEX1, APOA1, RBM10, NCKIPSD, DLGAP2, NBL1, NWD2, FUCA1, FAM102A, TRIO, ZMPSTE24, PPARD, TFIP11, PEDS1, MRPL38, ISG15, HLTF, MYO10, LOC100624149, TRAM2, UFC1, PLK2,
HCFC2, C1QL4, ARHGEF25, ICE1, USP37, CSMD2, ZFP1, BCLAF3, KNDC1, RUNX3, HERC2, CHPF2, SLC14A1, ACVR1B, NUP155, ZBTB11, CBLN2, SNRNP200, KLF9, SORCS1, ADAM10, PCSK7, CABCOCO1, CYB561, RTN1,
TOX4, SIPA1L1, NBEAL2, CFI, KLF13, TATDN2, SMPD1, ABLIM2, ASCC1, KIF13B, STK36, PNOC, GRIN2C, CDC42EP3, PYGL, NUBP1, EBF3, SAP130, GUCY1A2, MED17, MAGEF1, SMNDC1, FBXO30, MTFR2, PLA2R1,
CLIP4, NIFK, SMAD9, LXN, MED14, IQSEC1, GLYR1, TAOK3, CREBZF, TMCO1, OBI1, ATG3, LOC110261043, KANSL3, POLDIP3, SESN3, KIAA1671, ATP7A, NDUFA9, CSTB, SRGAP2, ZSCAN26, RAB26, SNX7, FKBP10,
NR1D1, LRRC47, ZC3H12B, CWF19L2, SRXN1, GAN, CTTNBP2NL, UBXN1, ACADVL, ZDHHC20, NUDCD1, IMMT, PYGO1, PARP2, ZMYM5, PDPK1, ABCC5, ENTREP2, AGAP1, DDX50, BGN, CALB1, SOX9, C1QB, RASGEF1B,
TMBIM4, BMP4, YIPF1, ARHGAP44, WDTC1, LOC100515534, TM2D2, AIDA, LRRC20, MIR338, RETSAT, LZTS2, TMEM268, TRUB1, ROCK2, PCNX2, SNX27, AFF2, GAL3ST1, COPS7A, LSMEM2, RNF149, SUPT7L, DPY19L3, TFG,
SEC11C, PREP, SHQ1, ALG3, UBXN2B, SNX17, UHMK1, SLC25A25, CAMK4, SCAF8, DAB2IP, LIN7A, MAML2, PSME1, WDR25, MIR342, MMP2, PPP1R9B, CCDC127, SCARB1, INHBA, RHOT1, PRKAR1B, SMARCC2, GNA12,
RUNX1T1, COPS4, HECTD1, PNP, MCM3AP, TMTC4, PDS5B, PPIL2, CDC7, ANXA6, DMPK, MED27, WDR55, DENND6A, BRIX1, SLC38A5, PITPNB, HSF4, UBE3B, LOC100737265, MIR1224, NOL4L, AKR1A1, IARS1, WDR11,
SLC30A4, PIGU, EIF4A3, ABHD6, RPP21, UBL7, HOOK3, ACTR8, SUCO, RBCK1, CALCOCO2, SYNPO2L, RPS6KB1, ERGIC3, SS18, PSMD7, VPS36, PITRM1, GYG1, PPP2R5C, ETNPPL, MED24, NECTIN1, NNT, DHRS3,
MFSD11, GALR3, LRCH4, SLITRK5, UROS, BCAS4, ERFE, RBFOX2, LOC102167001, HMGN4, ECPAS, TIPRL, CSNK2A2, MAP3K3, KIAA0930, ARHGAP31, DDHD1, DHTKD1, TCF7L2, EFR3B, RUVBL1, GLMN, DHX15, C1QTNF1, PCCA,
SF3A3, TP53BP2, EXOC5, ELF2, SHISAL1, THAP11, F1RW79_PIG, FAM185A, SLC37A4, SCAND1, MPDZ, RNF139, PLCG1, ATG5, CABLES1, RPP38, ITGB1BP1, TEX261, RIPOR1, PDIA4, LOC100153598, RASL10A, NAXE, ZFAND5, GTF3C3,
TLE4, JAM2, VKORC1L1, SLC68A1, GCA, TSN, TTC9B, SLC25A1, ANAPC15, KLHL5, MORN2, GOSR2, PARP8, WWP2, TDRKH, IRF2, FBXL16, CDH12, ECHDC2, FBXL19, HTR2A, SGCZ, SYNJ2, DSCAM, UPRT,
CHD2, MAMLD1, TADA2B, NCK2, DDX21, ZBTB38, FIS1, IFIT5, ZBTB43, REEP3, TTC33, CFAP20, FBXO11, NPC1, PINX1, ADCY6, PFAS, VPS35, TAFA1, MBTPS2, ASB13, PNISR, USP15, TUB, AP3B2,
NDUFAF1, PGD, TRIM66, CCDC82, PPP2R2A, WWP1, ITPK1, AK1, TM4SF20, CYP2U1, SYT17, HS6ST2, NUP50, ARL10, EDF1, VLDLR, PLEKHA8, TRPM3, STK35, MED12, BYSL, TMEM151B, DMTF1, TCERG1, RGPD4,
PAK6, RUFY2, TBCB, GRB2, MCMBP, NR2E1, ZNF385B, RPS5, RILPL1, CHST15, ZNF281, CIART, MMAB, RACK1, MFGE8, CRKL, ZFP36L2, ZNF445, RIGI, RND3, FUNDC2, SPAG16, VIPR1, MMP15, UBA5,
GTF2A1, FCF1, AGPAT4, CEP95, VPS35L, VIT, ADK, USP45, SGSH, UNK, FMNL2, AKTIP, COPS5, CRYZL1, OSBP2, MRPL45, ASAH2, DISP1, KCNV1, GIT1, YLPM1, WASF1, NLRP12, CRLF3, EBF1,
YIPF2, SRSF7, STK17A, EBP, DOP1A, TUT7, COPS8, MARK1, NR2C1, HDGF, SERTAD4, RNF26, CETN2, SLC16A14, FBXO3, ARHGEF7, BACH2, GAPVD1, CPD, CTTNBP2, LONRF3, TLK1, HSPA13, ERCC6L2, PCCB,
IPO9, ANP32A, AFG2A, MGST3, GUCD1, DNMBP, BDH2, CORO2A, MKNK1, SLC25A16, CD247, SYCE2, LRBA, FGF13, SPNS2, ALKBH6, TTI1, GEMIN5, UTP25, DIABLO, ZNF518B, TYROBP, LTA4H, CCDC186, CAPN15,
SYNPO2, RNF2, ANXA7, MANF, EIF4G1, HSD17B10, SRSF1, PPFIA2, SLC2A12, CYP2A19, CLIP2, CMTR1, GRID2, UBA6, CDC45, TMEM183A, TNRC6B, RANBP6, ULK1, ANTXR2, A0A5G2R9S5_PIG, SH3GL3, CEP350, TTC39B, MAML3,
ATP8B2, GDI2, ARID1A, SMG7, THAP5, SERPINF1, DR1, GNL2, VPS39, CHCHD2, DPP7, LAMTOR3, PEX5, LIMD1, CA5B, ULK2, KCNH7, MTO1, NUDT21, ATP2C1, MIR503, ZKSCAN1, BBS4, ANKRD10, SACS,
TMEM8B, NDRG2, VAC14, CTPS2, PHACTR1, TNC, MCL1, SERAC1, LOC100736566, FAABTP, RPN1, ANK1, TXNDC11, SLC22A15, ARHGAP12, ANKRD12, VHL, TFAM, NFS1, PCYOX1, PTPRT, PGRMC1, KCNK4, SGIP1, SUDS3,
TRAPPC2L, F1RXG7_PIG, ASTN2, BRI3BP, GARRE1, TBC1D19, PPP1R15B, POGZ, OXSR1, PLPPR1, LOC100154179, SMIM11, RASA2, ASCC2, FAM20B, A0A287B4H3_PIG, CCT6A, NBN, ACSL6, SFXN3, POFUT4, KLHL9, TWSG1, KMT2D, ACVR1,
EPDR1, PIP5K1A, MRPS6, SSX2IP, CNDP2, REV3L, ACTN1, PAX2, PTN, RC3H1, ARSL, KCNJ4, EPG5, ELP2, JAG2, LIMK2, NUP85, BCL2L13, GRIPAP1, HEXA, CRELD1, RABL6, ATP6V1C1, MECP2, CNOT2,
CCL5, CIC, DLK2, VEGFA, LRIG1, WDR19, TCP1, CRYM, COX7A2, NME7, MGMT, DZIP3, PDE1B, BABAM2, ZBTB44, ALDH1L2, TMEM175, SEM1, PRP4K, MTMR1, LOC110257159, BAX, CELSR1, ADNP2, RGMA,
RNF152, WIPF1, CD79A, MEMO1, DIP2B, NKAPD1, FAM81A, CWF19L1, MIR212, CRTAC1, BACE1, SLC35E3, CCNT1, PLAGL1, GPR137B, CCDC88A, MLH1, HMGB1, MCM2, NDUFA8, TMEM120B, SGSM2, TMTC2, MED1, ANAPC16,
DCP1A, MRPL49, SEMA3A, GBF1, IRS1, KCNJ9, STUB1, RPL12, MIR182, MRPS24, CHD8, STXBP5, RCC2, CSTF3, PYGB, SLC71A1, DERL1, IDH3G, SOCS5, FBXW11, EID1, PCF11, ING4, PEMT, PEX11A,
CCDC39, NRDC, RBM26, AMPH, DYNLT3, PAXBP1, NPR1, CORO6, EPAS1, B3GAT2, CYRIA, OPALIN, SVOP, AHCTF1, ABCF2, FJX1, EPHB3, SPRY1, PPAT, LIG3, SRD5A1, OLFML2B, FCHO2, LAPTM4B, ZDHHC3,
KRAS, DECR1, LRIG2, COX5B, KIF3C, NPAS2, ZBTB7C, UFL1, CFAP36, ATP6V0E1, MAPK8IP3, DCAF6, RERE, WWTR1, ELAVL2, PLXND1, FGD1, MID1, GPR155, TMEM245, ACP2, VAMP3, XKR6, MAP3K2, LPIN1,
SEMA4D, ICA1, COL11A2, FRMD4B, PDCD11, PTEN, MSI2, KPTN, SREK1IP1, SS18L2, THSD7A, SBDS, GMPPA, CLMP, TINF2, SLC30A7, POLH, TBC1D13, TNRC6C, CHGA, SPPL3, PLEKHA6, MTPAP, ORMDL3, SOX11,
CHD4, DOCK10, SH3GLB1, ERC1, UBP1, LOC100524144, TASOR, MRPL47, KATNIP, ZNF664, NAA10, ADHFE1, WFDC2, FBXO9, XPNPEP3, RPS6KC1, STXBP6, FBXW4, IAH1, VPS26A, IQSEC2, TRMT2A, ARK2C, ZNF365, TXNDC12,
TERF2IP, COMT, ZFAND2B, PLBD2, STX17, RAB18, SFXN4, TP53INP1, DKK2, DYNLT1, IKZF2, TET3, TTC28, CHST3, SDC3, EXD2, CD2, PIGO, CAMSAP1, RPS24, MTMR9, FRRS1, ATG2B, DRG1, HGSNAT,
EYA1, BCL6, CSF2RB, SEL1L3, PJA1, DCTN1, PGAP1, EIF2B5, UBASH3B, METTL16, SETD5, ELP1, PRKCQ, CNTFR, NACA, SPI1, CUTA, ELAPOR2, GALNT1, ABCB10, NRM, USF1, USPL1, TRIM44, YAP1,
CERS6, LRCH1, ANG, FOXQ1, ITGAV, S100A11, CDK13, CCDC50, NGLY1, MIR210, F1SCQ0_PIG, NKIRAS1, ENTPD4, NBEAL1, SMAP1, SLC39A14, TKT, RNF7, ZNF462, ANKFY1, CLCF1, BLOC1S2, HR, CPT1B, PPM1L,
CAMK2D, NEK4, KCTD17, EEFSEC, FAM199X, PDE5A, IRAK2, SYTL2, DOCK9, AZI2, CFAP97, ANAPC1, DNAJB3, ST6GALNAC6, POLR2B, UGGT1, KIF3B, PLA2G4E, DNAJC13, FGD6, RSPRY1, RBBP5, NREP, RMDN1, EBAG9,
TMEM222, ILK, FCHSD2, MAT2B, ANKRD9, SFXN5, ZNF384, MYO9A, HSPB8, FOXP4, PLCH1, ERI3, GOLM1, SCRT1, CARM1, HDAC6, SCAPER, GPR37, CIT, PWWP3A, MCFD2, MRPL13, ZNF142, NXPE3, EXTL2,
CNOT9, SFT2D1, ELOB, GRTP1, RUFY3, MYT1L, NAB2, CDH6, OGFRL1, ENTPD7, FOXO4, TRARG1, MAP3K9, PKP4, SMARCA1, LRP12, CCNK, SLC35B1, FAM120C, K7GKB8_PIG, SULF1, ZBTB39, ASIC1, SLC25A37, QRICH1,
LIAS, SGCE, GPC1, MIR7-2, SLC4A3, CYGB, TRMT112, ALG10, EEF2, EDC4, ARRDC4, HTR1E, ACER3, LMF1, HMGCLL1, P4HTM, NLN, MRTFA, INTS6, MIR1343, K7GNK3_PIG, PDE1C, PPWD1, HMGXB4, SOCS4,
MTA3, LRRFIP1, SESN1, TNPO2, CHM, ARGLU1, ACKR1, MXD1, SMIM15, PADI2, ssc-miR-30a-5p, CHURC1, TMED4, APOO, TOX3, VARS2, GRM3, PIKFYVE, FYTTD1, PRKCG, CD4, GPER1, TADA3, HEPACAM, ZBP1,
AP1S2, TAF9B, CORO1C, RRAS, TPPP, CCDC47, RALY, EP400, EFCAB7, SLC33A2, SPRY2, ARPIN, SEMA6D, EPHA7, SRC, BPNT1, NECTIN3, TMEM63C, DGKI, INTS14, ITGA10, CENPI, RXRB, CNTLN, CPSF6,
SAMD8, RLIM, ARPC5L, TBC1D30, NRIP3, NOC3L, GRAMD1A, LOC100513863, ITIH5, CDH10, HECTD3, BAZ2A, ATRAID, BCL11A, GALNT9, PFKFB2, CST3, NPY1R, PGM1, KIAA1549, SRSF12, LPIN3, PIK3C2A, CHMP3, KCNIP1,
CWC25, ACTN2, H2AC21, TMCC3, ELFN2, IPO5, CAPN5, SEC63, SNORC, TMEM87A, MTCL3, ARMC1, PLOD2, ADD1, USP11, SEC23IP, SLC44A5, PPIF, VCAM1, RBM48, PCYT1A, A0A5G2QKX6_PIG, RNF150, SLC25A29, PODXL,
HDAC5, TOR1AIP1, SQOR, LOC100524431, RCAN1, ADGB, ssc-miR-455-3p, POLR2C, TTC39C, ASPDH, GLB1L, RABGEF1, SETDB2, TMEM214, TRAPPC2B, PAN3, PPFIBP1, BLTP3B, PSMD8, ST3GAL2, LTN1, CHIC2, SUCLA2, ZNF239, PLAT,
CAMKV, ADAM11, RHOQ, SLC25A28, POLR2H, ARHGAP42, MED23, CBX5, UPF3B, RAD21, GSG1L, CASD1, COX7A1, COPS2, EPB41L3, VPS4B, A0A5G2QED1_PIG, B3GAT1, PHF12, AATF, FAM171A2, COMMD1, KIZ, ZBTB10, LOC100624109-2,
LTA, ACBD5, PPM1F, SLC2A10, CLPX, POM121C, GPAT4, MEA1, SLC2A8, CELF4, SNX5, MTERF3, CNIH4, SULF2, SYNCRIP, CDC5L, EMC3, TBC1D23, HIPK4, ENTPD1, MRPS5, DPAGT1, BMP5, C1orf198, CC2D2A,
CACNB3, SLC38A9, FCGR2B, KATNAL1, MRPL3, STIP1, ENAH, IFRD1, NUS1, PLA2G7, EIF2B2, CSPG5, CLC, IDH3B, ARG2, WNK2, NDUFA3, ATXN7L3, WDR86, SLC50A1, IVD, LOC100521877, SBNO1, HNRNPD, FOXP2,
CDK18, NELFE, C18orf25, HERC1, TMC7, ABITRAM, CDKN2B, ZFPM2, SUPT5H, IGSF21, ENO1, UGCG, SLC38A2, PSIP1, TRADD, DBP, AHI1, TNRC18, UXS1, ACTA2, SGTB, CDH22, ELL2, DCAF1, TAF4,
SLIRP, DNAJB2, CREG1, PSEN1, SCG5, DENND4A, SYNE4, M6PR, ZMAT4, ZC3HAV1, NOTCH2, ZNF507, FGF9, NES, RIPOR2, PAQR6, PUS1, TRIM33, RAB3GAP2, OTUD7A, MAP4K3, POMT1, MKKS, PON2, MBTD1,
XPO6, RAB31, CCNDBP1, PDZD8, SPRED2, CD302, MLXIP, SPO11, GAK, PIGN, USP13, F1RJS7_PIG, LOC106506400, ANKRD16, CNOT7, BAIAP2L2, ARHGEF11, ASXL3, HID1, TMEM65, PTK2B, RHOU, SPRYD3, PSMF1, SLC39A7,
MAP3K13, COL6A3, PTPN9, RCSD1, PRKAA2, TSC22D2, LAMTOR4, ADGRL2, VCAN, ATF7, NUMA1, MGA, TFB1M, B4GALT1, PLEKHH1, PRMT1, DCTD, PSMB1, MAP3K7, GDF9, SPRY3, SGPL1, MRPL48, FMR1, SOCS7,
MTREX, DLST, FKBP15, COQ5, SLC13A5, NIPBL, PLLP, SGSM3, CACNA1E, ANGEL1, INPP5J, LIMS1, SAP18, VSTM2B, MGAT4A, LRRC57, SPRYD7, CLDN10, NDUFA5, NEO1, DNAL1, NOTCH4, DUSP12, KPNB1, PHACTR3,
NPRL3, FUT8, NDST3, TIAM1, SEZ6L2, RPL14, UBE2Q1, ZYX, GET1, ADAMTS10, EIF2S1, PWWP3B, SP4, CIAPIN1, A0A286ZS34_PIG, ITGA2B, EXOC6, PDCL3, RICTOR, RBAK, LOC100152536, DNAJC15, KPNA3, SERPINE2, SORL1,
CLDN5, LOC100620521, RNF135, GALK2, TRHDE, BNIP2, RNF141, PTPN12, RAD54B, PLOD1, PIP4K2A, CLCN6, ABHD13, TSC1, MOSPD1, ERO1A, TRIM47, TRAF1, EDRF1, CNPPD1, VSTM2L, SLA-DQA, PREX1, HEATR5B, TOMM22,
UMPS, MROH1, PTPN1, ID4, GTPBP4, NUP42, ST6GALNAC5, SSTR2, NEK9, FBXO28, TESK1, ACADSB, AIF1, TMUB1, SLC9A1, BAIAP2, WSCD1, KDM5A, SNX14, KCNJ16, ZNF385D, SLA-11, EFTUD2, GPR180, SYNJ2BP,
SDC2, MIOS, BRICD5, FSD1L, VPS13A, MAGT1, COL5A1, ATG9A, C2CD5, SPP1, PRKAG1, APBA1, TADA2A, GLIS2, ZBTB41, LYST, KLHL24, SMCP, C11orf52, ARID4B, DHX30, CLINT1, CTDSP2, QPRT, NCL,
RPL34, DHX37, RETREG3, CD1D, VKORC1, DPYSL5, SLC25A36, SERPINI1, GLRB, TRPS1, PDE6D, NCOR2, MESP2, TAP1, ACVR2A, ATE1, STXBP3, LANCL1, TMEM255A, TLE1, NTN1, STK25, PACC1, FBXO7, PCM1,
TRMT6, FAM117B, NHS, TMEM184C, LRRK2, CADPS2, MIR383, GPR26, HYI, SKA2, GNAI3, SND1, LOC100154128, IRAG1, APOA4, HEXD, CNP, FOXJ3, TAMALIN, SCARA3, PISD, NR2F1, USP19, BDP1, DUSP1,
ZDHHC14, ITSN1, PFKFB3, SH3BP2, PSPC1, LARP4B, SSH1, DUSP16, SPCS3, MYL9, RBM8A, GNRHR2, AGA, UNC5A, GORASP1, SUN2, CEP89, MRPS21, SEMA6A, EHBP1, SPOP, ARL2BP, CEBPG, RBM5, STIL,
MFNG, VPS37A, XPO7, ABCA5, ARPC1A, SENP3, PPP1R12C, CA2, GPBP1, TBCK, MAP1LC3B, TMEM74, DGKD, MALT1, NXPH1, SGSM1, RPL7, FOXO1, OGDH, HM13, PIGA, THSD4, AGTPBP1, SEC24D, NKAIN1,
CAPZA2, AGPS, CFH, APBB1, I3LM43_PIG, HUS1, EPHB2, ELMO2, RER1, CENPM, ODF2, MBIP, SMARCA4, LEO1, AKIRIN1, CDK2AP1, PDXK, VCPIP1, GPRASP2, VSTM4, VPS52, PSMD3, TIMCC, RFC3, NCOA4,
UBE2J1, IRAK3, RNF144A, TRDMT1, EMSY, SLC66A2, SGMS1, DDX24, LOC100525350, AP3S2, DNTTIP2, H2AZ1, ARHGAP39, POLR3K, LIX1L, BAG3, ATG16L1, PEX6, SLMAP, BCAP29, SLC37A1, FBH1, TMEM248, COPG2, WASF3,
CEP41, KCNN3, NECAB1, ZCCHC14, APH1A, B3GALNT2, CPNE5, LDLRAP1, EPB41L2, GTPBP2, OSBPL3, HS6ST1, TM2D3, NONO

Genes annotated directly: confidence 2, Array (1163):
A0A286ZUD7_PIG, A0A287BDP1_PIG, A0A5G2QCF0_PIG, AAK1, ABAT, ABCB7, ABCE1, ABCG2A, ABHD12, ABHD16A, ABHD2, ABI1, ABI2, ABR, ACLY, ACO2, ACOX1, ACSL3, ACSL4, ACTG1, ACTN4, ACTR10, ACTR1A, ACTR1B, ACTR2,
ACTR3, ACTR3B, ADAM22, ADCY1, ADCY2, ADCY5, ADCYAP1R1, ADD2, ADD3, ADGRB3, ADGRG1, ADGRL1, ADGRL3, ADNP, ADORA1, AGAP2, AGFG1, AGPAT1, AGPAT3, AGT, AHCYL2, AIMP1, AK4, AK5, AKAP11,
AKT3, ALCAM, ALDOC, ALG11, AMD1, AMIGO1, AMOTL1, ANK3, ANKIB1, ANKRD17, ANKRD34C, ANKRD52, ANOS1-2, AP1G1, AP2B1, AP2M1, AP3M2, APEX1, APLP1, APLP2, APOD, AQP4, ARCN1, AREL1, ARFGEF2,
ARFGEF3, ARHGAP32, ARHGAP35, ARHGAP5, ARHGEF12, ARHGEF2, ARHGEF3, ARID2, ARL6IP1, ARL6IP5, ARNT2, ARPC2, ARPP21, ARRB1, ARRB2, ARVCF, ASH1L, ATAD1, ATAT1, ATCAY, ATF4, ATF6, ATF6B, ATF7IP, ATG4A,
ATL1, ATN1, ATP11B, ATP1A4, ATP1B1, ATP1B2, ATP2B1, ATP2B3, ATP2B4, ATP5F1A, ATP5F1B, ATP5IF1, ATP5MC2, ATP5PB, ATP6AP2, ATP6V0C, ATP6V0D1, ATP6V1A, ATP6V1B2, ATP6V1E1, ATP8, ATP8A1, ATP9A, ATRN, ATRNL1,
ATRX, ATXN1, ATXN2, B2M, B4GALNT1, B4GALT5, BAG6, BASP1, BAZ2B, BBLN, BCAS1, BCAS3, BCL7C, BCLAF1, BEX1, BHLHE40, BIN1, BIRC6, BMPR2, BNIP3, BNIP3L, BPNT2, BRAF, BRD2, BRINP1,
BSCL2, BSG, BTBD1, BTBD3, BTRC, BZW1, C12orf4, C1orf21, C20orf194, CA10, CA11, CACHD1, CACNA2D1, CACNG3, CACNG7, CACUL1, CADM1, CADM2, CADM3, CADPS, CALCR, CALY, CAMK1D, CAMK2G, CAMK2N1,
CAMKK2, CAP1, CAP2, CAPN2, CAPZB, CASK, CAV1, CBFA2T2, CBX3, CCDC149, CCDC6, CCK, CCND2, CCNH, CCNI, CCNT2, CCNY, CCSER2, CD9, CDC27, CDC42, CDH13, CDH7, CDIPT, CDK16,
CDK19, CDK5R1, CDKL5, CDS2, CELF2, CHGB, CHL1, CHN1, CHN2, CHP1, CHST10, CITED2, CKB, CKMT1A, CLASP2, CLCN3, CLDN11, CLDND1, CLIP3, CLOCK, CLSTN1, CLSTN3, CLTC, CLU, CMIP,
CMPK1, CNGB1, CNKSR2, CNN3, CNNM2, CNTN1, CNTN4, CNTNAP1, CNTNAP5, COL6A1, COPA, COPG1, COPS3, CORO2B, COX5A, COX6A1, COX7A2L, CPEB3, CPEB4, CPLX1, CPNE1, CPNE4, CRHR1, CSDE1, CSMD1,
CSNK2A1, CSRNP3, CTIF, CTNNB1, CTNND2, CTSB, CUL1, CUL3, CXCL12, CYB5B, CYLD, CYP46A1, DAAM1, DAAM2, DAB1, DAD1, DAZAP2, DBNDD2, DCAF7, DCTN4, DCX, DDAH1, DDIT3, DDN, DDOST,
DDR1, DDX17, DDX6, DEGS1, DENND5A, DIMT1, DIP2C, DIRAS3, DLG1, DLG2, DLGAP4, DMXL2, DNAJA1, DNAJA2, DNAJA4, DNAJB5, DNAJC3, DNAJC6, DNM1, DNM3, DOCK3, DOK5, DPCD, DPM1, DPP10,
DPP6, DPY30, DROSHA, DTNA, DTNB, DYNC1I1, DYNC1LI2, DYNLL1, DYNLL2, DYNLRB1, DYRK1A, DZANK1, DZIP1, ECE2, EFR3A, EGLN1, EI24, EIF2A, EIF3H, EIF3L, EIF4A2, EIF4E, EIF4E3, EIF4EBP2, EIF4G3,
EIF5, EIF5A, EIF6, ELMOD1, ELOVL2, ELOVL5, EMC4, ENC1, ENOPH1, ENPP2, ENPP5, EPB41L1, EPB41L4B, EPHA5, EPRS1, EPS15, ERAL1, ERBB4, ERCC3, ERGIC2, ERMN, ERP44, ESD, ESRRG, EXOC1,
EXOC2, EXOC4, EXOSC7, F1STV2_PIG, F5, FAF1, FAM168A, FAM171A1, FAM171B, FAM234B, FAT3, FAXC, FBXL20, FBXO21, FBXO6, FDFT1, FEM1B, FERMT2, FGD4, FGF14, FGFR2, FH, FHIP2A, FHL1, FHOD3,
FLOT1, FLRT3, FLT1, FN1, FOXK2, FOXN3, FOXO3, FRMD4A, FRRS1L, FRS2, FRY, FRYL, FTL, FUBP1, FUT9, FXYD6, FYN, G3BP1, GAB1, GABARAP, GABBR2, GABRA1, GABRA3, GABRB2, GAD2,
GANAB, GATAD2B, GBA1, GDAP1, GDAP1L1, GFAP, GFRA2, GGN, GHITM, GJA1, GLG1, GLS, GLTP, GLUD1, GLUL, GMFB, GNA13, GNAI1, GNAZ, GNB5, GNG2, GOLGA7, GOSR1, GOT1, GOT2,
GPCPD1, GPR158, GPR75, GPR83, GPRASP3, GPRIN1, GRAMD1B, GRIA2, GRIN2A, GRIN2B, GRK3, GSC2, GSK3A, GSK3B, GSTA4, GTF2A2, GTF2I, GUCY1B1, HABP4, HACD2, HACD3, HBB, HDHD2, HECTD2, HIF1A,
HINT1, HIP1, HIPK1, HLF, HMBOX1, HMGCS1, HNRNPA1, HNRNPF, HNRNPK, HNRNPL, HNRNPUL1, HOPX, HPCAL4, HS6ST3, HSD17B4, HSD17B8, HSP90AA1, HSP90AB1, HSP90B1, HSPA12A, HSPA5, HSPB6, HSPD1, HSPH1, HTRA1,
HUWE1, I3L9Z6_PIG, I3LBH4_PIG, ID2, IDH2, IDH3A, IDS, IGBP1, IGF1R, IGSF11, ILRUN, INA, INPP4A, ITPA, JAZF1, JCAD, JMJD1C, JOSD1, JPH4, KALRN, KCMF1, KCNA1, KCNA3, KCNC2, KCNC3,
KCND2, KCNIP2, KCNIP3, KCNJ3, KCNJ6, KCNK1, KCNMA1, KCNQ5, KHDRBS3, KIAA0408, KIDINS220, KIF1A, KIF1B, KIF2A, KIF5B, KIFAP3, KIFBP, KIT, KLF12, KLHDC3, KMT2A, KMT2E, KRTCAP2, LAMC1, LAMP5,
LAMTOR5, LANCL2, LAPTM4A, LARP1, LCLAT1, LDHB, LENG8, LGALS8, LGALSL, LGI1, LGI3, LGMN, LHFPL4, LHX2, LIMCH1, LINGO1, LMBRD2, LMO3, LMO4-2, LOC100515554, LOC100517166, LOC100519675, LOC100621389-5, LOC100624650, LOC100739719,
LOC102164863, LOC102165761, LOC110258323, LPCAT3, LPGAT1, LRP11, LRRC4, LRRC7, LRRC8B, LRRTM3, LRRTM4, LSAMP, LUZP1, LY6G5B, MAB21L3, MACF1, MADD, MAGED1, MAGI2, MAL2, MAN1A2, MAOA, MAP1A, MAP2K4, MAPK10,
MAPK8, MAPRE1, MAPRE2, MARF1, MAX, MBD5, MBNL1, MBNL2, MCCC2, MEAF6, MED13, MED13L, MED28, MEF2A, MEF2D, MFSD6, MGLL, MICU2, MIEN1, MINK1, MIR328, MKLN1, MLEC, MLF2, MLLT11,
MMADHC, MORF4L1, MORF4L2, MORN4, MPZL1, MRAS, MRPL17, MRPS10, MRTFB, MSL3, MSMO1, MTCH1, MTCL2, MTSS2, MXI1, MYL12A, MYO5A, NAA60, NAPB, NARS1, NAV1, NAV3, NBR1, NCALD, NCAM1,
NCEH1, NCKAP1, NCOA1, NCOA6, NCS1, ND4L, NDFIP2, NDUFA12, NDUFB8, NDUFS4, NDUFV2, NDUFV3, NEDD4L, NEFL, NEFM, NEGR1, NELFCD, NETO1, NF1, NFASC, NFE2L1, NFIB, NGEF, NICN1, NIPSNAP1,
NISCH, NKRF, NLGN1, NLK, NME1, NMNAT2, NMT1, NMT2, NNAT, NOL11, NOP58, NOVA1, NOVA2, NPEPPS, NPTN, NPTX1, NR2C2, NR4A3, NRAS, NRCAM, NRG3, NRSN1, NRSN2, NRXN1, NSD3,
NSF, NT5C2, NTM, NTRK2, NTRK3, NUCKS1, NUDT3, NUDT4, NUDT7, NUFIP2, OGA, OLA1, OLFM1, OLFM3, OMG, OSBPL1A, OTUD5, OXA1L, OXR1, P2RX5, PABPC1, PABPN1, PACSIN1, PAFAH1B1, PAFAH1B2,
PAK1, PAK2, PANK2, PARM1, PBX1, PBX2, PCBP1, PCBP2, PCDH7, PCLO, PCMTD1, PCSK1, PCSK1N, PCSK2, PDCD6IP, PDE1A, PDE4D, PDHA1, PDIA3, PDK3, PDP1, PEA15, PEBP1, PEG3, PEX19,
PEX5L, PFKP, PGAM1, PGRMC2, PHF20L1, PHF24, PHLPP1, PHYHIP, PI4KA, PIAS1, PICALM, PIK3C3, PIK3R1, PIP4P2, PITPNA, PJA2, PKIA, PKIG, PLCB1, PLCB4, PLEKHB1, PLEKHB2, PLK4, PLPP1, PLPP3,
PLPPR5, PLS3, PLTP, PLXNA1, PLXNA4, PLXNC1, PNMA2, PNRC2, POLR2F, POU2F1, PPA1, PPARGC1A, PPIA, PPM1A, PPM1B, PPP1CB, PPP1CC, PPP1R12A, PPP1R16B, PPP1R2, PPP1R9A, PPP2CB, PPP2R1A, PPP2R2C, PPP3CB,
PPP4R3B, PPP6C, PPT1, PPT2, PRDM2, PRDX1, PREPL, PRKAR1A, PRKAR2A, PRKAR2B, PRKCA, PRKCE, PRKCI, PRMT5, PRNP, PRPF8, PRRC2A, PRRC2C, PRRT1, PRSS55, PSAP, PSAT1, PSENEN, PSMB4, PSMB6,
PSME3, PTDSS1, PTMA, PTP4A1, PTPN11, PTPN13, PTPRA, PTPRD, PTPRS, PTPRZ1, PVALB, PXK, QDPR, QKI, R3HDM1, R3HDM2, RAB10, RAB11FIP2, RAB11FIP4, RAB14, RAB15, RAB1A, RAB2A, RAB30, RAB3C,
RAB5A, RAB6A, RAB7A, RABEP1, RAD23B, RAE1, RALGAPA1, RALGAPB, RANBP1, RANBP9, RAP1GAP2, RAPGEF2, RAPGEF4, RAPH1, RASAL2, RASGEF1A, RASGRP1, RASSF2, RB1CC1, RBFOX1, RBM39, RBMX, RC3H2, RCAN2, REEP1,
REPS2, RFX7, RGS5, RGS6, RGS7, RGS7BP, RHBDD2, RIMS1, RMND5A, RNASE1, RNF10, RNF11, RNF146, RNF38, RNF4, RNF41, RORA, RPH3A, RPL19, RPL36AL, RPL4, RPL5, RPL8, RPRD2, RPS12,
RPS3, RPS4X, RRAGA, RSF1, RTF1, RTL6, RTN3, RUBCN, RUNDC3A, RYR2, SARAF, SARS1, SAT1, SC5D, SCAI, SCAMP3, SCAMP5, SCARB2, SCD, SCD5, SCG2, SCG3, SCN1B, SCN2A, SCN2B,
SCN3A, SCN8A, SCRN1, SDCBP, SDHA, SEC61A2, SEC62, SECISBP2L, SEL1L, SELENOF, SEMA5A, SEPTIN11, SEPTIN3, SEPTIN5, SEPTIN7, SERINC1, SERINC3, SETBP1, SETD3, SETD7, SEZ6L, SF3B1, SH3GL2, SHISA9, SHOC2,
SHTN1, SIK3, SLA-2, SLA2, SLAIN1, SLAIN2, SLC12A5, SLC17A7, SLC1A1, SLC1A2, SLC22A17, SLC24A2, SLC25A12, SLC25A3, SLC25A4, SLC25A44, SLC25A5, SLC2A3, SLC30A3, SLC30A9, SLC31A1, SLC35A5, SLC35F1, SLC3A2, SLC44A1,
SLC4A10, SLC4A4, SLC60A1, SLC6A1, SLC6A17, SLC6A8, SLC7A14, SLC7A8, SLC8A1, SLC8A2, SLC8A3, SLC9A6, SLIT2, SLK, SMAP2, SMARCA2, SMARCA5, SMYD2, SNAP25, SNAP91, SNCA, SNU13, SOBP, SOD1, SON,
SORBS1, SORBS2, SORT1, SPAG9, SPAST, SPATS2L, SPCS2, SPOCK1, SPOCK2, SPOCK3, SPRED1, SPTAN1, SQLE, SREBF2, SRF, SRI, SRPK1, SRPRA, SRRM2, ssc-miR-181d-5p, ssc-miR-202-5p, SSR2, SST, ST3GAL3, STAT3,
STAU2, STIM1, STOX2, STRN, STX16-NPEPL1, STX1B, STXBP1, SUCLG1, SULT4A1, SUMO2, SUZ12, SV2A, SYBU, SYN1, SYN2, SYNDIG1, SYNE1, SYNGAP1, SYNGR1, SYNJ1, SYP, SYT13, TAB2, TACC1, TAF2,
TANC2, TAOK1, TAX1BP1, TBC1D9, TBCD, TBL1XR1, TBR1, TCAF1, TCF4, TENM1, TET1, TET2, TF-2, THRA, THRAP3, THRB, THY1, TIMP2, TIMP3, TJP1, TLR3, TM6SF1, TM9SF3, TM9SF4, TMED10,
TMED2, TMEFF2, TMEM130, TMEM141, TMEM144, TMEM178A, TMEM178B, TMEM45A, TMEM47, TMEM59, TMEM9B, TMOD2, TMSB10, TMSB4X, TMX4, TNKS, TNKS2, TNRC6A, TOMM20, TP53INP2, TPCN1, TPD52, TPI1, TRAK1, TRAK2,
TRAPPC6B, TRIM9, TRIOBP, TRIP12, TRPC1, TRPC4AP, TSC22D1, TSC22D3, TSPAN3, TSPAN7, TSPYL1, TSPYL2, TTBK1, TTC13, TTC3, TTC7B, TTC9, TTLL7, TUBB, TUBB2B, TUBG2, TUSC3, TXN, TXNDC15, TXNIP,
UBA1, UBA3, UBAP2, UBAP2L, UBB, UBE2H, UBE2K, UBE2L3, UBE2N, UBE4A, UBL5, UBN2, UBR4, UCHL1, UCHL5, UNC5B, UNC80, UQCRC2, USP22, USP24, USP25, USP30, USP32, USP7, USP9X,
UST, VAMP2, VAPB, VCP, VDAC3, VEZT, VIM, VMP1, VPS28, VPS29, VSTM2A, VXN, WAC, WASHC5, WDR13, WDR47, WDR82, WIPF2, WNK1, WSB2, YEATS2, YIPF3, YPEL1, YPEL5, YWHAG,
YWHAQ, ZAR1, ZBTB17, ZBTB20, ZEB2, ZMAT2, ZMYM3, ZMYND11, ZNF207, ZNF280B, ZNF644, ZNF652, ZYG11B

Genes annotated directly: confidence 3, Array (83):
ABLIM1, ACTB, ANK2, APP, ARF1, ARHGEF9, ATP1A1, ATP1A3, ATP5MC1, ATP6, ATP6V1G2, CALM1, CCDC25, CD47, CFL1, COX1, COX2, COX3, CPE, CYFIP2, CYTB, DDX39B, DPYSL2, EEF1A1, EIF4H,
EPHA4, FAIM2, FKBP1A, GABBR1, GABRG2, GAPDH, GET4, GNAS, GPI, GPM6B, GRIA3, HSPA8, IGF2, ITM2B, ITM2C, JAK1, KIF5A, LAMP2, LOC100737768, MAP1B, MAP2, MAPK1, MBP, MDH1, MDH2,
MUC13, ND1, ND2, ND3, ND4, ND5, NFAT5, PCDH9, PFN2, PGK1, PHYHIPL, PKM, PLD3, PLP1, PLPPR4, PPP3CA, RGS4, SDHB, SLC1A3, SPARC, SPARCL1, ssc-miR-10a-5p, ssc-miR-499-5p, STMN2, SV2B,
SYT1, SYT11, TMBIM6, TUBA4A, VSNL1, YWHAB, YWHAH, YWHAZ

Term: prefrontal cortex
The prefrontal cortex is the anterior part of the frontal lobes of the brain, lying in front of the motor and premotor areas.
Identifier: BTO:0002807
Parent terms: part of frontal lobe
